# Foxj1 (forkhead box J1)

Organism: Mus musculus
Source: RegNetwork

Targets (3):
- Spag6 (sperm associated antigen 6)
- Pitx2 (paired-like homeodomain transcription factor 2)
- Rfx2 (regulatory factor X, 2 (influences HLA class II expression))
